Organism: Homo sapiens
Source: CellMarker 2.0
Tissue: Lung
Condition: Lung Adenocarcinoma

Marker genes (1):
- MS4A1 (membrane spanning 4-domains A1): review (PMID 33783985)

Cell type: Follicular B cell, Lung, Lung Adenocarcinoma
Cell Ontology: CL:0000843
Papers: Landscape and dynamics of single tumor and immune cells in early and advanced-stage lung adenocarcinoma. Clinical and translational medicine 2021 (PMID 33783985)
